Disease: Fanconi anemia
Species: Homo sapiens
Database: Orphanet rare diseases and associated genes
Description: A rare genetic multisystem disorder characterized by progressive pancytopenia with bone marrow failure, variable congenital malformations and predisposition to develop hematological or solid tumors.
Identifier: ORPHA:84
Parent terms: is a Syndrome with limb reduction defects; is a Multiple congenital anomalies/dysmorphic syndrome-intellectual disability; is a Multiple congenital anomalies/dysmorphic syndrome without intellectual disability; is a Genetic hyperpigmentation of the skin; is a Genetic multiple congenital anomalies/dysmorphic syndrome-intellectual disability; is a Hematological disorder with renal involvement; is a Polymalformative genetic syndrome with increased risk of developing cancer; is a Rare constitutional aplastic anemia; is a Genetic syndrome with limb reduction defects; is a Genetic multiple congenital anomalies/dysmorphic syndrome without intellectual disability; is a Inherited bone marrow failure disorder with immune defect; is a Hyperpigmentation of the skin; is a Rare disorder potentially indicated for kidney transplant

Associated genes (23):
- BRCA1 (BRCA1 DNA repair associated): disease-causing germline mutation(s) (loss of function), PMID:29133208
- BRCA2 (BRCA2 DNA repair associated): disease-causing germline mutation(s), PMID:20301575
- BRIP1 (BRCA1 interacting DNA helicase 1): disease-causing germline mutation(s), PMID:20301575
- ERCC4 (ERCC excision repair 4, endonuclease catalytic subunit): disease-causing germline mutation(s), PMID:23623386
- FAAP100 (FA core complex associated protein 100): disease-causing germline mutation(s) (loss of function), PMID:40244696
- FANCA (FA complementation group A): disease-causing germline mutation(s), PMID:20301575
- FANCB (FA complementation group B): disease-causing germline mutation(s), PMID:20301575
- FANCC (FA complementation group C): disease-causing germline mutation(s), PMID:20301575
- FANCD2 (FA complementation group D2): disease-causing germline mutation(s), PMID:20301575
- FANCE (FA complementation group E): disease-causing germline mutation(s), PMID:20301575
- FANCF (FA complementation group F): disease-causing germline mutation(s), PMID:20301575
- FANCG (FA complementation group G): disease-causing germline mutation(s), PMID:20301575
- FANCI (FA complementation group I): disease-causing germline mutation(s), PMID:20301575
- FANCL (FA complementation group L): disease-causing germline mutation(s), PMID:20301575
- FANCM (FA complementation group M): disease-causing germline mutation(s), PMID:20301575
- MAD2L2 (mitotic arrest deficient 2 like 2): disease-causing germline mutation(s), PMID:27500492
- PALB2 (partner and localizer of BRCA2): disease-causing germline mutation(s), PMID:20301575
- RAD51 (RAD51 recombinase): disease-causing germline mutation(s), PMID:26681308
- RAD51C (RAD51 paralog C): disease-causing germline mutation(s), PMID:20301575
- RFWD3 (ring finger and WD repeat domain 3): disease-causing germline mutation(s), PMID:28691929
- SLX4 (SLX4 structure-specific endonuclease subunit): disease-causing germline mutation(s), PMID:20301575
- UBE2T (ubiquitin conjugating enzyme E2 T): disease-causing germline mutation(s), PMID:26046368
- XRCC2 (X-ray repair cross complementing 2): disease-causing germline mutation(s), PMID:22232082 PMID:27208205
